Organism: Canis lupus familiaris
Source: Gene Ontology annotations
Aspect: molecular function
Evidence codes: IEA electronic annotation

Genes annotated directly (2):
- PCYOX1L (prenylcysteine oxidase 1 like): enables, IEA
- PCYOX1 (prenylcysteine oxidase 1): enables, IEA

Further genes annotated to more specific terms (9):
ERO1A ERO1B GFER P4HB QSOX1 QSOX2 SELENBP1 SUMF1 SUOX

GO term: oxidoreductase activity, acting on a sulfur group of donors, oxygen as acceptor
Catalysis of an oxidation-reduction (redox) reaction in which a sulfur-containing group acts as a hydrogen or electron donor and reduces oxygen.
Identifier: GO:0016670
Synonyms: oxidoreductase activity, acting on sulphur group of donors, oxygen as acceptor
Parent terms: is a oxidoreductase activity, acting on a sulfur group of donors
Child terms with annotated genes: prenylcysteine oxidase activity (2); sulfite oxidase activity (1); thiol oxidase activity (6); methanethiol oxidase activity (1); formylglycine-generating oxidase activity (1)
